GSKIP
Homo sapiens, miEAA, miRTarBase mature

microRNAs (43):
- hsa-miR-6828-5p
- hsa-miR-181a-5p
- hsa-miR-548ac
- hsa-miR-4524b-3p
- hsa-miR-495-5p
- hsa-miR-6739-3p
- hsa-miR-374a-5p
- hsa-miR-548ae-3p
- hsa-miR-335-3p
- hsa-miR-19a-3p
- hsa-miR-548aj-3p
- hsa-miR-548am-3p
- hsa-miR-374b-5p
- hsa-miR-181d-5p
- hsa-miR-153-5p
- hsa-miR-6079
- hsa-miR-548d-3p
- hsa-miR-548aq-3p
- hsa-miR-1182
- hsa-miR-3658
- hsa-miR-548h-3p
- hsa-miR-548j-3p
- hsa-miR-590-3p
- hsa-miR-19b-3p
- hsa-miR-4775
- hsa-miR-7156-5p
- hsa-miR-181c-5p
- hsa-miR-4273
- hsa-miR-193a-5p
- hsa-miR-382-5p
- hsa-miR-548x-3p
- hsa-miR-4524a-3p
- hsa-miR-5696
- hsa-miR-548ah-3p
- hsa-miR-579-3p
- hsa-miR-664b-3p
- hsa-miR-4677-5p
- hsa-miR-548bb-3p
- hsa-miR-671-5p
- hsa-miR-181b-5p
- hsa-miR-548z
- hsa-miR-1250-3p
- hsa-miR-7856-5p
